cascade
Homo sapiens, Harmonizome dataset GeneRIF Biological Term Annotations

Set type: biological term
Association: gene-biological term associations from literature-supported statements describing functions of genes
Measurement: association by literature curation

Genes (722):
RYR1 SOCS1 LRP6 POMC PACS1 STING1 EP300 TNFAIP3 PEBP1 NPM1 LIN28A DUSP6 JAK3 FOXL2 CERS5 LIMA1 FOSL2 MUC1 MMP13 IL10 TUBB7P PAK2 ARF4 MPRIP RUNX2
PIK3CD SMAD3 C3 PTK2 CLEC4E CLU F2R SMAD6 MYH9 ETV6 MITF CREB1 DNMT1 CREB3 IL2RB CSNK2A1 LGR5 SYK HMOX1 CAPN2 ST14 BGN ITGB1 XBP1 HSP90B1
AKIP1 CAST LRP8 FOLH1 CASP9 PLAUR PIK3C3 NFE2L2 GSK3B SRF BIRC7 CHUK NOTCH1 GP1BA ADAMTS1 WASF3 SIAH1 CA9 AQP5 CCDC88C CAPNS1 HSPA5 MIRLET7G STK38L HBEGF
STIM1 ATL1 TP63 ABCA1 MAVS ANGPT2 PON2 GLI2 MEPE CHRNA7 IRAK1 F3 ASH1L KLK5 PRKCD DGKH TNS2 FZD6 CYP24A1 B2M GRB2 SPINT2 SEMA3A IFNB1 OSM
ADCY3 GALR1 MIR335 BAG1 BRAP IGF1 HGF ZBTB3 PLCG1 F7 MAPK3 GZMM IL4R FLI1 NISCH FASLG MAPT ZBTB16 GNAQ RNF168 TP73 NCOR1 CACNA1C SLC6A4 YAP1
RAF1 STK11 PRKCZ JAK2 RHOC GATA6 GAS1 MAP2K6 WNT1 PRKN TAB1 PPARG PPM1D TGFBR1 NR1H4 IL6 SERPINB5 NGFR CFTR CPB2 ING1 UBE2B CASP8 FOXO3 HMGA2
CCR2 TNF PLCG2 SDCBP PBK SLC12A2 ESR1 RPS6KA1 GDF15 NCOR2 KLF6 UMOD LHCGR CASP2 PRKCE CBX1 IL17A CGA FGF2 VEGFA MTOR NEWENTRY ICAM1 RASSF1 SOST
EPO DKK1 ATR RBM10 BIRC3 PRL MFN1 GNRH1 CCL13 PRDX1 RAD9A PIK3CB VWF SPN IL1RN GJA1 HPGD BDNF MUC5AC LGALS3BP CCL2 NFKB1 MAPK14 SMAD2 ETS2
NRG4 HCRTR1 CD46 KAT2B MMP14 MAPK13 PXN ETS1 SCUBE2 PARK7 CLEC4M ERBB3 UCP2 THBS1 KCNN3 FCER1A PHEX ARRB1 OPN4 HSP90AA1 PDE4D CD28 ATF2 ESRRG CFB
IL6ST KAT5 HERPUD1 ETV5 GATA4 BACE1 PTTG1 TMED10 STAT3 NCF1 FAM168B RELA NEDD8 MPZL1 AXL DLG1 CGAS GABBR1 CDC37 SMARCA4 ST13 TNFRSF12A ADORA2A AKT2 PAX6
H1-2 MDC1 SIRT3 ACHE INSL3 HRAS CD40LG FLNA CD81 TRAF6 GZMB FOS MYC APBB1 MMD2 BCL10 MAP3K5 CD36 C5 TRPV5 EIF4EBP1 NR3C1 MMP1 NELL1 LEPR
MARK2 APOA1 CCR7 IP6K1 SREBF2 CD55 FCAR PRMT5 PTEN CHEK2 TARDBP RETN PRKDC MAFB ITGB2 VAV2 IL18 MIR127 HES5 CD47 CTSB LTA AREG IGF1R PDCD2
ADM AURKB MAP3K11 CHRNA4 NOS3 PGRMC1 TYK2 F10 MYOG RBP4 PRKACA CA7 TAC1 CCL5 INHBA BAX RAC2 JAG1 BSG EDN1 MAPK8 PPP1R15A CCKBR LTB4R2 CLCF1
PROC MIR10A RET PRKCSH WASL PCSK5 IL32 AHR SRC INS UBC PIK3CG IP6K2 CD44 KIT DNASE1 MIR107 TSHR MIR449A MET IL1A WNT5A EGFR HIPK2 CD74
ANXA4 DBH KLK1 AURKA MMP9 ROCK1 MYD88 EGR1 PDCD10 CERT1 GNAZ RBL2 ADA ARRB2 OSCAR CCR5 MSTN CYTIP EIF4G1 THRB TIMP3 ADAM10 RAPGEF3 RIT1 NEU3
MAP2K2 IL4 IFNG ABL1 GP6 CCR4 NCOA2 PDCD1 PAX4 KLK10 IQSEC1 F2 IVL PKD1 TLR2 HIF1A BLVRA CTNNB1 IL1B MUC20 SPHK1 PTPRE ADAM17 GRK2 MOB1A
MUC5B ACKR2 FGB ITGAM JUND LAT FZD7 CEBPA CALHM1 NRF1 MAPK1 TBK1 PPP5C RNF8 CAMP ATM LYN UBE2A HAVCR1 IKBKB MFGE8 CAMK4 CFH PHOX2B BRMS1
RHOA MMP3 TCF12 BCL2 MIR612 CTDNEP1 MC4R UGT1A1 STAT5A ICOSLG NR4A1 KDR LAT2 CDC42 ZFP36 NEBL SPINT1 KLF4 USP2 CYP2C9 PARP1 TRPC6 SPP1 CLDN5 TBXA2R
FOXC2 F5 CDK1 BMP4 PPP1R14A ELAVL1 IRAK4 TNFSF11 F2RL1 VCAM1 HNRNPK CXCR4 MAP2K4 PKN1 VAV1 GAPDH RPS6KB2 STK26 SERPINE1 CDKN1C OPRK1 NANOG CDKN1B GNAI2 GPR55
TRAP1 CORIN CASP3 MCL1 IL2RG GNA12 MIR138-1 DUSP1 IKBKE IAPP PRKCA CASP12 SFRP2 VLDLR TXNDC12 ENPP2 TGFB1 P2RY1 FCGR2A CTSD APC MAP2K5 SMAD7 SOCS3 GCM1
NLK GHRHR TRIB3 PTRH2 FGF19 IRF3 DUSP16 PRODH2 P2RY2 CRKL MIR10B MRAS MAPK8IP2 TOPBP1 PRKD3 NODAL UNC5CL APP RAD17 GLRX APOBEC3G ID1 CXCL8 STAT5B DUOX1
LRP1 RAB5A FADD KNDC1 PTGER4 DAB1 DDIT3 MUC8 MKNK1 LRRK2 MAP2K1 PAK1 LCK RAC1 CXCL10 HUS1 ARHGEF6 ADORA1 PCBP2 ITGA6 SSTR2 GNRH2 JAM3 CEP192 CAT
COIL MGMT BAK1 PHOX2A VRK1 PARL AIFM1 ELK1 BRCA1 PPARGC1B TXN CSF2 TNFSF10 PRSS8 IGF2R BCL2L1 MEF2C TIPE2 MAPKAPK5 SOD1 RTN3 PTGS2 ITCH YES1 ESR2
STK38 MAP2K7 MEF2A CFHR1 ETFA FZD8 PPP2R3A MFN2 PJA2 CDH1 SCGB1A1 GNA14 CLEC1B PRKD2 BCL2L11 KCNA3 CHRNB2 S100P NR0B2 GRP CAPN1 ABCG2 MUC16 CYP7A1 PDGFRB
MPV17 PPP1CA LEP GSN GMDS APOB STK4 RBM4 TLX2 PPP2R5B MIR31 CDKN1A AR SLURP1 CD40 IL23R ODAM PDPK1 TSC1 CCND1 RB1 CBL ARPC5 JUN BBC3
PLK3 SENP1 MAP2K3 CALD1 PECAM1 HSPB6 MIR340 MIR146A RAP1A CAMK2A RYR2 EGLN1 CDC25C HSPB1 SPTAN1 PIN1 MIF GATA3 CCN2 MMP8 NTRK1 MTTP CDKN2A ITGAL TTBK2
SNCA CREBBP LDHB BMPR2 PRSS22 IL34 KCNMA1 PDGFB IL6R JUP PLAU BMP6 CDK14 MIR148A FNTB TLR3 FGF23 MIRLET7A1 AGT STRA6 CDH23 RAD1 S100A9 CXCL12 CMA1
RBPJ RPS6KB1 PLA2G4A EZR IL21 KLK14 BRAF ARHGAP1 SMPD3 TLR4 APAF1 IGF2 ITGB3 TWIST1 BIRC5 MTUS1 RNF41 TRPC5 SLK MC1R PLG PTHLH IL26 KCNN4 GGA3
ENOX2 HLA-B MAPK7 CEP164 NR1I3 APOE CTSL MMP2 ZNF16 FOXO1 ERBB2 DKK4 ADIPOQ PRKAA1 FURIN TP53 EGLN2 EPHB4 PDK4 ITGA2B AKT1 STK3
